FAROPENEM MEDOXOMIL
Homo sapiens, Probes & Drugs

Targets (7):
- MRCB: inhibitor; drug target
- DACC: inhibitor; drug target
- MRCA: inhibitor; drug target
- DACB: inhibitor; drug target
- DACA: inhibitor; drug target
- FTSI: inhibitor; drug target
- MRDA: inhibitor; drug target
